Organism: Rattus norvegicus
Source: Rat Genome Database disease ontology annotations
Evidence codes: ISO sequence orthology

Genes annotated directly (1):
- Dpm1 (dolichyl-phosphate mannosyltransferase subunit 1, catalytic): ISO from CTD; ISO from OMIM; ISO from ClinVar PMID:10642597

Disease: congenital disorder of glycosylation Ie
A congenital disorder of glycosylation I that is characterized by psychomotor delay, seizures, hypotonia, facial dysmorphism and microcephaly and has material basis in homozygous or compound heterozygous mutation in the DPM1 gene on chromosome 20q13.
Identifier: DOID:0080557
Synonyms: CDG1E; CDG Ie; CDGIe; congenital disorder of glycosylation 1e; congenital disorder of glycosylation type 1E; congenital disorder of glycosylation, type IE
Parent terms: is a congenital disorder of glycosylation type I; is a autosomal recessive disease
